Factor: vtd (verthandi) (part 1 of 2)
Species: Drosophila melanogaster
Database: GTRD 18.06
Method: at least one ChIP-seq meta-cluster of the factor in the promoter, -1000 to +100 bp from the transcription start site

Bound genes (4977):
lncRNA:CR44522 Pink1 CG8870 lncRNA:CR43911 CG34163 CG6695 CG10348 lncRNA:CR46257 FBgn0267727 FBgn0031842 Cyt-c-p stmA FBgn0040813 CG6195 klg Opa1 Ufl1 CG33203 Daxx tRNA:iMet-CAT-1-4 eco lncRNA:CR45517 fs(1)K10 CG44325 EndoB
CG7519 asRNA:CR45121 ric8a Tim8 Cbl Gp150 Cyp1 IP3K2 RhoGAP93B RhoGAP71E Orc2 CG34183 Sms caps CG32536 Taf5 CG3744 CG10602 bbc croc moi ATPCL CG15914 snoRNA:Psi28S-3342 CG12123
Cdc7 PIG-C RpL7A CG7518 Roc2 CG9281 FBgn0038341 lola lncRNA:marge stwl Tailor Rala hry mRpS30 snoRNA:Or-CD8 eIF3l UQCR-Q asRNA:CR45518 CG6454 plx Ndc1 Pus1 CG16736 Nelf-E MED20
Chchd2 ClC-b CG30389 hrg capu Ced-12 icln Asator Kcmf1 CG6345 Pmi FBgn0086031 CG31516 dre4 HUWE1 Echs1 dmpd SkpB Ada2b FBgn0259979 rl Bre1 Kdm2 vap Tep1
Abca3 GC1 Rnf146 Tsp26A Arp3 Rrp5 CG9003 Bcat CG5068 CG7272 RpS23 Hel89B Mtmr6 CG3527 Bin1 CG17841 Ctr9 CG30281 CG11362 lncRNA:CR43651 Sgt MICAL-like CG4829 GstD7 CG14440
snRNA:U2:34ABb lncRNA:CR42549 Dpit47 Fim Rho1 alpha-Cat CG13896 Plp papi lncRNA:CR44281 vsg CG34005 pasi2 alpha-Man-IIb br CG17486 Iswi lncRNA:CR44713 CG10068 Snrk CG1486 CG6428 CG42331 CG7239 Gle1
CG1677 RhoGAP92B cutlet CG14852 Ing3 rho-7 Ada2a CG14710 CG7966 CIAPIN1 CG10681 stet Atg18b Got1 grn Fibp CG13501 Taf7 Dis3 Socs16D Raf CG3652 CLIP-190 Axn Bulli
CG17110 Fer1HCH syd B52 lncRNA:CR45936 snoRNA:Me28S-A2113 Usp16-45 Cph CG31344 CG8388 lncRNA:CR45650 Piezo scramb2 CG32573 ast CG6845 CG32276 BCL7-like Cdk12 CG5543 Golgin97 CG9018 CG4360 l(2)03659 kek1
RhoGAP18B CG2991 CG14645 twr ptc CG6106 CG6565 mt:tRNA:Pro-TGG rgn Rab32 CheA56a CG46309 brv3 DUBAI FBgn0086047 spn-D CG32100 Tmem131 lncRNA:CR42646 CG12091 pain COX7C Lasp CG11658 Ogdh
snoRNA:Psi28S-1175a CG2790 Pka-C3 nod CG32263 CG1092 Psa ana2 step ebi osa corn asRNA:CR44114 Rab27 REG BOD1 CG7120 mRpL50 Sem1 Su(var)3-7 Usp47 asRNA:CR46070 prod Pms2 lncRNA:CR45354
psq tRNA:Leu-TAG-1-2 CG42699 asRNA:CR44367 CG30096 pnt Lcp9 lncRNA:CR43830 FBgn0260441 Uba1 Tgs1 Psi Gpat4 CG14074 CalpA mRpS11 Ns2 roq CG12698 CG17261 tRNA:Ala-TGC-1-1 lncRNA:CR44619 tos lncRNA:CR44331 Taldo
olf413 mRpL38 CG18178 CycH CG17186 tRNA:Glu-CTC-3-9 Tao scf Vha16-5 Hr4 CG8399 shi dnr1 CG13631 osp Nct asRNA:CR44969 Moe CG13430 Nrx-IV MED16 tay Tektin-C RhoGAP100F Nep7
Amph iPLA2-VIA CG30484 PNUTS dlg1 Coq4 puml Arpc1 Pdk solo disco Sam-S RpS5a CG11436 Swip-1 aos CG14252 CG11601 CG1307 ema FBgn0263740 drongo phtf CG32436 CG5535
EcR dnc tRNA:Ser-TGA-1-1 CG1172 Nak Vps37B CG7509 CG9922 mol cno Trs31 CG4789 Arf4 lncRNA:CR44339 COX7B CG7879 app asRNA:CR44850 Nedd8 Gnptab CG12299 lncRNA:CR32368 lncRNA:CR45117 snRNA:U1:21D Sur-8
FBgn0036998 Tango14 cindr Hr38 CG42455 CG15533 lncRNA:CR44551 Agpat3 lncRNA:CR44999 brk CG43107 CG13623 lili CG11403 Nt5c fog D19B CG32700 mew lncRNA:yar Rpn1 jvl CG40006 Tsen54 sdk
sut1 Grip91 Crk CG14995 eIF2A Nup214 CG6163 Ttc7 ClC-c 5-HT7 CG8272 CG30394 stau GstE1 CG8568 Ccdc85 CG12986 Nepl8 CG2701 slmo CG3337 FBgn0039450 Act42A asRNA:CR42871 zda
dap lncRNA:CR45168 Hsp26 pad Dhpr asRNA:CR44807 CG7460 dpr2 Prosalpha2 mTTF asRNA:CR43470 Sfmbt CG8031 rg CG31751 lncRNA:CR43958 ND-18 CG4991 Cdk2 CG6983 ACXD Ugt316A1 FBgn0028974 Hr3 CG42806
sncRNA:CR43603 ATP8B Rab23 CG33217 bwa enok CG8858 Ilk CG16865 CG10859 Rack1 Hydr2 Mcm10 tRNA:Glu-CTC-2-1 Gr5a snRNP-U1-70K uncNacbeta Blos4 CG5888 FBgn0033981 Ire1 Brr2 LysRS CG31287 Magi
Hsf unpg RpL17 P58IPK CG6574 lin-28 meso18E CG2116 Nup62 nsl1 DAAM gro mt:ND4L shn Synd alpha-Est2 RpS17 CG1835 asRNA:CR46263 FBgn0038639 Lpin Tbca Tdg asRNA:CR45281 CG10931
HEATR2 CG42557 lncRNA:CR44503 CG11596 fz3 Chsy CrebA AP-2alpha lncRNA:CR31840 dpr13 DCTN2-p50 Sfxn2 MED15 LeuRS-m snoRNA:185 CG9886 mir-4910 CG8089 Fpps CG18135 CG11044 rump Acsx2 CG34244 lncRNA:CR42657
HisCl1 Sec3 Rtf1 casp HtrA2 CG7202 mir-4942 lncRNA:CR43144 CG8401 CG18011 spidey Rpt6 CG15877 lncRNA:CR45393 CG42747 Atox1 CG17544 U3-55K FBgn0033075 CG3556 Glo1 CG4645 CG15098 uzip Roc1a
CG5273 JMJD6 mt:tRNA:His-GTG CG18766 CG4476 vn CG10413 Use1 CG34293 Ilp5 RpS29 CG17065 CG17646 Eaf6 CycC snoRNA:Me18S-C419 CheB93b fzy dmt GstS1 CG1105 CG10561 yki Argp PDZ-GEF
cmet ReepA DCTN1-p150 CG6168 mago EMC1 atl lncRNA:CR42862 Kdm4B CG33170 Ugt35C1 rols MP1 lncRNA:CR44715 Pcl Tnks lncRNA:CR43907 Rtel1 asRNA:CR44512 lncRNA:CR45277 abs tex snoRNA:Or-CD11c BTBD9 asRNA:CR45912
blw Shmt CG9932 CG2202 Prps pths PolG1 Lrrk COX7AL2 CG5885 Isha Drsl6 CG11474 Las Hs2st Hmu CG4911 Tm1 CG34376 CG7744 NUCB1 Ero1L okr CAHbeta mthl2
gw east grau wls HemK1 Prx3 Elp6 Dhx15 Wdr62 CG34253 Marf1 CG7536 CG14609 sl Lamtor5 EMC7 CG30020 Aps CG9346 Unc50 IntS1 btd e(y)3 Ih Ubi-p63E
CG10979 lbl ttk kel Lis-1 Hacd2 MCTS1 scyl fz2 CG10405 Vang CG9795 CG5003 Mettl5 Fmr1 FBgn0021818 CG2921 CG8892 sba sens-2 CG32365 CG5986 Moca-cyp fry asRNA:CR43889
Spc25 Neos MESR6 CG6424 retm CG5292 Surf6 FBgn0035707 CG4860 Cisd2 Mul1 Naa60 pnr eEF5 Psf3 vig SCCRO3 CG16787 CG11342 CG9008 ND-MWFE Nup35 CG9436 asRNA:CR44996 CAP
FBgn0265434 CG9360 tun CG15465 CG3436 Pdcd4 CG46280 bisc CG11790 CG16863 lncRNA:CR45433 lig CG5510 lncRNA:CR45953 Pur-alpha PIG-T Abcd3 CG7611 HINT1 bark MED11 CG7694 Gs1 SF2 kek5
CG7600 Idgf2 lncRNA:CR44276 Fas2 Setd3 scrib Sirup asf1 spdi hpo form3 NAT1 UbcE2H Hel25E CG42561 alpha-Man-Ib cnn Rbf wapl eIF3e Patronin ste24a snoRNA:Me28S-C3227a Eglp4 mRpL34
tRNA:iMet-CAT-1-5 Dis3l2 Sec61beta Septin2 Rab30 tio Ir48c CG10565 MED27 CadN htt CG15199 Ku80 Fbxo42 Ten-m CG6933 nub Nost slim lncRNA:CR44458 Pex16 Fancm Ugt35A1 Rubicon lncRNA:CR45352
corto CG42495 Dnz1 DCP1 Sf3b6 Uxs Drak CHKov1 PNKP Optix Orc4 CG10338 OstDelta CG14478 Eh neur Rpp21 CG1344 brwl baf CG32091 SPARC Adat1 CG8132 del
CG31800 lncRNA:CR45997 pcx RpS11 aPKC tRNA:Trp-CCA-2-4 Ssadh CG14005 CG12213 tyn tRNA:Ser-TGA-2-1 vnc HERC2 Adsl FoxK Dyro CG33679 Fib Aduk CG33635 Oseg1 Sh3beta Su(var)3-3 scu Ant2
Ssu72 Myo61F Cals CG9630 Grp170 Prosbeta2R2 COX8 l(2)k01209 Elp2 tup Fili CG17754 kek4 Tbce dlp UQCR-11 CG5793 RanGAP Prp16 BBIP1 Grasp65 qm out Idh fu
exd FBgn0037636 Trmt112 Tsp42El Zpr1 be Usp2 cyc Sgf11 bocks Cap-G Gbs-76A SA2 lncRNA:CR44440 Prestin CG1513 Ack-like rdgB RpS3A PRL-1 lncRNA:CR43644 CG4806 Kots nudC VhaM9.7-b
inv Prp8 CG11357 Vps4 bs Ube4A Strump CG9328 ChLD3 Ets96B FBgn0027885 Pc CG17224 UQCR-C1 snoRNA:Me28S-C2645c ab lmgA CG7564 CG31279 CG8366 CG9921 Edem2 CG5439 CG42342 FucT6
Ipp Pcyt1 CG11123 CG17528 Kdm3 CG8908 CG32537 His4r RagC-D Arf1 frj CG8093 lncRNA:CR45438 Plekhm1 CG32280 CG13698 Drep2 CG5191 Jra Cip4 CG6040 AdamTS-B IntS6 RpS14a PGRP-LA
CG17625 Fancd2 Vha14-1 Baldspot Vps35 Rel cv-c fs(1)Yb Mkrn1 l(2)34Fd Pax Nap1 CG31636 CG14985 I-2 CG7565 Sgt1 beta4GalNAcTA Prp31 CG6726 CG31125 CG5235 CG14505 RfC4 OXA1L
CG5742 CG1620 CG1888 CG10055 lncRNA:CR44620 Tmem214 Nup54 ctp Art4 Mi-2 CG5746 CG4658 Psc CG5504 Pgant9 Glyp CG5104 RhoGEF4 asRNA:CR43481 gkt Scamp CG15362 c12.1 lncRNA:CR45610 inaE
pds5 PSMG1 mod Tasp1 px Irc CG11655 BHD Shab dtn ari-1 mus301 Sod1 lolal H CG6833 Pif1 Rpt4 NHP2 tRNA:Leu-TAA-4-1 CG6891 Ahcy Kif3C car mid
Treh Dgkepsilon mod(mdg4) CG14322 bcn92 unc-4 cnc Ank CG3225 eIF4E1 Gar1 Atat CG10576 elm Hmt-1 PpV CG30496 SamDC lncRNA:CR44127 FBgn0266421 vib UBL3 CG4565 tRNA:Leu-TAG-1-1 Phf7
FBgn0038421 CG14657 asRNA:CR44429 Tango2 Spf30 CG6023 CG10737 CG2767 mei-38 CG10646 CG33791 dgt2 CG6664 Dyb lncRNA:CR46268 arr Zwilch FBgn0022772 ATPsynB pasha rush CG9705 tRNA:Glu-TTC-1-6 CG11686 Claspin
snoRNA:M mamo mRpL48 Ntf-2r fra Ndae1 tacc CG9920 Droj2 mms4 His4:CG31611 VhaAC39-1 Mur2B CG5399 Trf2 Sulf1 lncRNA:CR44825 CG33080 CG13085 CG9269 Papss CG9231 lncRNA:CR46196 Rac2 lncRNA:CR44616
PlexB Galk Ars2 CG14174 homer rdgBbeta RpL23 lawc CG7506 Eb1 Pka-C1 CG30289 anne CG14764 CG11980 RpL15 Oatp74D Rab6 Tollo nAChRbeta3 CG32720 Myt1 Wdr81 CG7546 Mpc1
CG6805 lncRNA:CR44545 Cnep1r2 Pak3 Men CG2906 pira Reck lncRNA:CR45609 CG10336 CG15715 asRNA:CR44962 CG9588 wdb Akt SCaMC CG14990 RpS28b kn fz tRNA:Glu-CTC-3-1 ND-SGDH Cyp6w1 mtsh agt
sncRNA:649 CG12253 MEP-1 brun CG10731 CG2691 wun2 S1P RpL29 lncRNA:CR45940 Vps11 RpL24 Dsp1 Dlip1 ERp60 CG6254 CG14053 lncRNA:CR45670 Orct lncRNA:CR43626 CG12128 bug Msp300 Pcif1 CG9406
RpL35A CG32147 CG12104 RnrL heph lncRNA:CR44302 CG13871 CG5377 asRNA:CR43898 Chd3 Dd CG44194 Nopp140 lncRNA:CR44773 asRNA:CR44030 Axud1 Mnt eIF5 Sesn Usp5 CG9953 CG44286 CG3894 nanos janA
CG34386 CG10444 NimC3 CG6550 S snoRNA:Or-aca5 CG5290 CheB42c unc-13 CG4502 Asx wac eIF3k TBC1D23 Rcd2 heca Fkbp39 PIG-H CG2811 pcm SoxN FBgn0266441 BORCS6 CG11737 GstE2
waw Scm ND-13B Spt-I Glut4EF lncRNA:CR45446 Mgat1 CG10283 elg1 Myd88 beta4GalT7 T48 mir-9384 lncRNA:CR43148 bab2 Lrch eIF3f1 drn CG12219 mRpS16 Pvf3 CG3803 Ir60b lncRNA:CR44517 Naa40
lncRNA:CR45054 scaf CG2201 Trc8 Sin3A CG6276 bin3 csw rudhira tRNA:Glu-CTC-3-2 Ciz1 CG11583 CG42568 CycE tna nkd Bet5 CG11811 CG7407 CG42542 Drat Cyp6a14 CG16888 Spred Galphai
CG42324 Sobp oxt Sc2 tara CG3520 PQBP1 Top3beta RecQ5 CG31678 Cyt-b5 Cog7 Scr AQP CG18259 frtz CG45049 CG3726 MED8 Mvk l(1)G0469 Dscam1 Sk2 dgo Ube4B
Fkbp14 Mpcp2 Srp54 mRpS31 l(3)87Df CG6912 CG42340 Med HDAC6 Khc-73 CG12084 Dek CG9577 sub Atx2 CG32772 mir-3641 Bap111 Ntan1 RpS16 Gnf1 CG5466 Dad CG10433 CtsL1
CenG1A Cpsf6 asRNA:CR43425 Tet CR43687 NT5E-2 snoRNA:229 CG16989 slv Prosalpha5 CG12974 Rab2 lncRNA:CR44172 CG18170 Sdc CG3655 Ocrl P5cr-2 snoRNA:Psi18S-301 Nipsnap Syb CG13506 rut dally RpL27A
RASSF8 lncRNA:CR44784 Mer CG9609 lncRNA:CR46243 Arc42 tRNA:Asn-GTT-1-4 CG32591 Nup58 Eip78C Spn28Db lncRNA:CR45297 Dbp80 tRNA:Ala-AGC-2-1 unc Usp15-31 CG4390 gish fng CG13810 Set2 ebd2 CG10984 BuGZ CG8176
Prp3 asRNA:CR44960 Rilpl Edg84A tRNA:Leu-CAA-2-2 Cyp6a8 bnl pcs NaCP60E tei Gug asRNA:CR45623 Tango5 Doc3 emc woc Ypel tRNA:Arg-ACG-1-1 Atac3 Mbs Ae2 Fuca CG7655 Tak1 wus
CG3776 Pgant4 Cdep Pp2B-14D lncRNA:CR45962 CG5114 CG1637 Pits RpS7 CG1607 Spn27A Not11 trx CG33932 CG3626 Chmp1 pigeon cta Atg13 Vps60 Polr2F pxb mesh mld B4
grh Agpat1 LanB2 pbl CG2218 Tim17b1 CG10874 CG43200 Taz esc CG9213 Trm7-32 CG7872 CCDC53 tRNA:Glu-CTC-2-2 LRR CG15517 ATP8A Fic Spase22-23 CG44000 ear CG5913 lncRNA:CR44966 KP78a
CG4301 CG1418 Tdrd3 CG43736 HPS4 CG9515 Akap200 mir-995 RpL28 CG11089 CG14253 CG42395 sktl Mical Rox8 CG1764 Gfat2 CG34299 CG8468 Vps2 CG11674 CG43293 svr Hsp110 lncRNA:CR44499
Pde9 Pepck1 bel CG3038 WDR79 CG41099 Faf2 tea CSN8 Nup43 CG30001 nonA Pex1 fliI grnd Epp Ptp61F CG5569 Parg Tmep CG43124 CG17328 CG9330 Rs1 CG5916
mib1 CG14441 Pak CG1812 Hsp60A CG10466 ssp2 CG32176 ppan lncRNA:CR44868 CG4338 CrebB mir-308 CG17127 RpL21 cort sug ck Hml MFS3 IntS2 JIL-1 SkpA grp CG7857
Irk1 Snx27 bur clu CG14339 mora Sqor ScsbetaA Pp1alpha-96A CG33303 CG10286 Exn Alg3 Doc1 Syx16 eEF2 Nop17l tRNA:Ala-AGC-2-8 mRpS22 CG3777 CG1896 Creld Ubr3 CG15202 CG6299
CG16952 Tret1-1 ppk5 RAF2 CG15706 Coq9 CG8675 Sap130 CG13954 CG8060 Egfrap Rab14 CG5886 CG17855 SmF egr CG5262 CG2003 Orai sowah sgg Rm62 CG11808 mnb sina
COX4 l(1)G0004 Mcm2 Lztr1 CG5805 Arpc4 dod Syx8 HipHop Imp twf Pof CG18343 lds CtIP Shark Svil Acadvl for CG3719 CG5715 CG7692 lncRNA:CR44206 ND-49 CG31211
CG8064 ND-75 lncRNA:CR46258 tRNA:Lys-CTT-1-4 Pex14 otp CG14292 Mst36Fa CG4627 Indy Synj Dic1 Itgbn ps HP1D3csd Tig HIPP1 Vha55 lncRNA:CR44498 gdl CG8034 mir-9377 CG6937 FBgn0050456 CG8204
Bacc raskol eIF4G2 CG3815 CG4511 pall asRNA:CR44892 CG33062 GLaz pim norpA CG17162 CG1571 stai CG10214 asRNA:CR44375 Vrp1 otk Caf1-105 su(w[a]) Pfdn6 lncRNA:CR43945 MsrA CG3529 CG42497
FBgn0267912 atos CG2931 Nmdmc CG8679 ced-6 vih Kdsr CG12896 zld RpS27 lncRNA:CR45478 Prosbeta3 Ptp4E ND-B8 Mad1 Lmpt mRpL13 CG17928 FBgn0262511 Naxe Nrx-1 Bro Nf-YC lama
asRNA:CR46262 ave mir-994 PMP34 CG7878 Naglu CG8173 CG2065 mRpL11 lncRNA:CR46075 CG10581 nwk plu CG12075 lncRNA:CR43837 CysRS Smr vri LamC CG5953 CG11755 Mks1 Ankle2 betaTub97EF Cerk
CG1275 sog CG7071 bc10 CG34345 ph-d l(1)G0320 shtd CG7970 asRNA:CR43257 pps RpL7 lncRNA:Hsromega CG30108 Ctns gcl Gprk1 CG12744 mtSSB CG17660 apt Brd8 CG10738 CG15601 Clamp
FBgn0261353 Gnmt Pli CG5180 Nup205 Exo84 COX5A Rint1 Vps33B CG1598 CG3358 tou fax CG13295 CG13088 Lk6 cg snoRNA:Me28S-G980 sbb CG44838 FBgn0025687 CG6621 CG2246 RpS19a lace
RpL38 CG17834 snoRNA:Me28S-G2173 Atg2 asRNA:CR44124 CG16972 Drice GstE12 CG9084 CG7386 wrm1 Cen CG12730 Atg7 Jheh1 CG18128 Prosbeta4 Lsd-2 CG32473 CG11617 colt Mnr CG31998 Set 4E-T
CG5455 CG12384 CG42260 Cam sgl atms Hs6st CG4970 Vha68-2 Mccc1 CG5056 Dhit snRNA:U4:39B ro CG12895 sno CanB2 Polr2C CYLD Rrp47 Aef1 Pde11 shot CG8668 Prx6c
Tgi Patsas Mfe2 tx tRNA:Trp-CCA-2-2 CG30015 chm lncRNA:CR46004 Ugt302C1 CG15014 mbl GlcAT-I HP1c stas CG31100 CG7706 Nup93-2 Rlip snoRNA:Psi18S-1347b Chpf CG18418 cpo Prx5 CG9416 tty
CG3909 Src64B Galt Ptip ssp3 LysB CG4293 chic thr tRNA:Asn-GTT-1-1 Nuak YME1L Edc3 CG2794 Pkn Dph2 CG45085 E23 CG3847 CG10584 cni ND-15 CG43074 lncRNA:CR44667 Slu7
CG42724 eIF2Bdelta CG14043 CG33017 Prp4k Syx4 CG13398 CG42258 asRNA:CR43957 CG8312 Btnd Rnp4F AhcyL1 galla-2 lncRNA:CR46336 CG3566 GstO1 Pglym78 ATPsyndelta alpha-Est1 Reg-2 Apc amn FBgn0266526 msps
sesB CG5592 CR31032 ATPsynbeta Rpn9 mir-34 CG32409 lab Gclc RpL13A ND-51 CG32579 mura Ntmt CG6073 Afg3l2 Galphaf CG17746 Pdp1 Pyroxd1 CG7920 mia Sgs3 CG13344 CG4612
Cyp6a9 Sf3a1 CG14223 CG14244 CG34133 Calr ox lncRNA:CR43611 Bsg asRNA:CR44866 ZnT63C CkIIbeta CG6701 CG4440 Fatp3 hwt CG18747 slmb Kr-h1 Arfrp1 CG2685 puf mei-P26 run mbt
Sec61alpha PolQ Marf CG13032 wake Syx18 CG31957 Mapmodulin CG13392 PolH Cand1 Nacalpha mei-W68 Ercc1 CG5274 enc Pu Syx6 Lip4 chn CG42674 CG15120 CG9175 Arfip prel
Nnf1b CG7394 RasGAP1 Atg8a Keap1 PIG-B Ssrp r-l ftz-f1 mRpL22 Ibf2 RPA1 dbe Gclm Abl Sfp26Ad cdm cid Galphao CG6847 Jarid2 Boh2 asRNA:CR45264 Hnf4 alien
RhoGDI AIMP2 CG33169 p120ctn CG5532 lncRNA:CR44754 gig armi CG12617 robo2 Plc21C bgm Lkb1 r sky CG6333 CG9107 RpLP1 pit CG17490 janB FBgn0284250 trbl CG46312 ey
Ziz G9a feo PXo CG6191 SpdS lncRNA:CR44763 foxo CG43210 CG14502 piwi Spt7 NSD HmgD Pp2C1 lncRNA:CR45639 Grip71 gzl Oda CG32547 sima Root ReepB CG30159 Rcd4
Fsn Impbeta11 RNF220 blot hth Pvr Ptp52F Pep spag Gprk2 tRNA:Ser-GCT-2-2 fok Nprl2 Atac2 CG5641 RFeSP crc RpS10b CG18809 Idgf3 oc Plod ash2 Eip75B CG1648
CG8944 bol CG16903 Vps28 CG31974 Serinc Nle Mtpalpha CG6766 Adf1 tey CG15025 CG11858 CG42788 CG4593 FBgn0082953 Vm32E RanBP3 CG45088 dmrt93B Trissin aru tmod Gtpx tRNA:Thr-TGT-2-3
l(3)05822 gol CG6686 Sumo ckn dock tRNA:Ile-AAT-1-8 Pex3 Npc2b tRNA:Leu-CAG-1-8 Polr1F kcc CG6693 Brd7-9 nes KrT95D CG9945 noi swa Rad23 FBgn0265180 CG15019 CG7101 CG12016 Klp68D
La lncRNA:CR44361 BRWD3 Nthl1 Tif-IA Tomosyn CG13096 Fdh Phb2 Klc bbg cu CG11170 14-3-3zeta DCTN5-p25 nxf4 zfh2 eIF2Bbeta CG9948 mats CG2972 Pgk GlcAT-P CG8929 Bmcp
Phae1 CG6707 Arp1 rumi Hmt4-20 Taf12 lute Maf1 INPP5E tRNA:Lys-CTT-1-7 Nuf2 CG32221 prd1 Egfr Inx2 Smox CycB RpLP0-like gek CG46281 CG12991 Pkc98E wun Pi3K21B Mvd
RhoL zuc CG13955 Fem-1 tRNA:Leu-TAA-2-1 ppk29 CG10232 Nadk1b Abp1 dos sip3 RpS28a CG4927 ZAP3 GXIVsPLA2 Arf6 Cyp6a2 CG17078 Rab26 CG3021 Liprin-alpha CG3505 CG41128 RpL18 snoRNA:Me28S-G3253
PIG-Wb mthl7 pdm3 dco GstT3 Surf1 Polr1D Golgin104 CG13766 POSH Fer2LCH CaMKII botv betaCOP CG11777 Rsbp15 CG46314 tum CG18528 ncd CG44532 vls REPTOR lost Cpsf73
Ibf1 Ada3 Myb BBS1 CG6479 PDCD-5 Adck5 mub Flo2 CG13380 Sec24AB deltaCOP Nup98-96 eIF5B CG3045 CG1632 ec Cyt-b5-r ctrip CG13937 CG14610 jim Gsc CG13117 Pym
mdy CG31550 PolD1 Ipk1 Ulp1 Polr2E CG11791 CycG CCT7 Thor asRNA:CR44982 CG5541 E(bx) Kr HSPBAP1 Pvf1 l(3)neo38 CG7378 lncRNA:CR43883 CG11247 FBgn0264751 CG32448 nolo Cyp311a1 CG7963
Hr39 CG2747 Sos Mef2 snRNA:LU su(f) Irk3 Skp2 CG32163 Atpalpha Ptpmeg Dmtn beta-Spec Ccz1 mei-P22 lncRNA:CR44720 CG33177 Acat2 RpS30 CG3635 Npc2a RpL9 CG32512 retn snoRNA:Me18S-C1096
aus Vinc CG15822 CG10516 CG44001 Sap-r TTLL12 CG2059 NetA CG12848 ATPsynCF6 brat Taf6 fray CG3698 CG9380 CG1542 lncRNA:CR44129 lncRNA:CR45637 CG34210 GlcT Vps20 CG33144 P32 HisT
shrb Rop CG31365 Syx7 Drp1 Tre1 Inx5 nudE fiz mTerf3 babo fl(2)d Tlk RpS8 CG11180 Dhc64C Su(z)12 CG33774 Tsp42Ed VhaAC45 CG11983 Stam Trpgamma shep lncRNA:CR44353
CG31808 mir-4974 lncRNA:CR45937 CHES-1-like Trl Nup107 Spt5 Pk34A Sps1 msl-3 dachs pic alpha-Catr Arms Snp CG15784 ksr ND-AGGG CR43142 Uhg4 CG43867 CG7824 cact ash1 Klp98A
fidipidine Poc1 Git lncRNA:CR43855 CG9855 CG8839 dare CG12547 dsh Gmap CG16700 C3G CG34347 Vamp7 CG6006 CG5877 Eglp1 Pis RpL37-1 ND-13A spz asRNA:CR43467 MKP-4 CG14562 Eato
ND-B17 CG12948 lncRNA:CR44209 Eo CG13690 eyg Hexim Sema5c E(spl)m3-HLH Ubc4 ThrRS lncRNA:CR45582 His3:CG31613 Rbp6 CG3226 nst trc CG43102 snoRNA:Psi18S-1275 FBgn0039959 sbm CycB3 CG11178 Sp1 LPCAT
CG13949 ben CG30091 Hsp70Ba Desat1 lbe Lamtor4 MED19 asRNA:CR45868 CG9902 Pi3K92E CG7900 CG1371 Pef Chi TRAM bi CG43954 wgn Rheb MED10 bdg eIF3a lncRNA:CR44589 dnt
CG9917 CG7029 hzg flw Acbp2 l(1)G0289 Slik Atxn7 PpD3 path Sil1 HBS1 Acbp1 sta CG40045 GCS2alpha emb mus81 CG31743 tRNA:Met-CAT-2-1 CG32369 CG42327 Ldh Tim10 beta-Man
Gen Uba2 PAN3 nclb Tep3 mir-14 RpS21 CtsB AstC CG8939 rho-4 JTBR Ntf-2 Su(z)2 velo Nipped-B sqh CtBP Col4a1 EMC8-9 Mnn1 SmD3 CG13917 Hydr1 lncRNA:roX2
CG6962 CG33228 lncRNA:CR42861 Zip88E CG7772 CG32313 Paics Etl1 l(2)k14505 CG9853 UQCR-6.4 Spn88Eb CG12236 CG6340 mRpL33 Ltn1 RpL11 lncRNA:CR44092 ZnT41F lz su(r) RabGGTa Nxt1 CG5823 hyd
Ino80 gammaSnap1 GstE6 pug Abd-B Obp93a Cdc45 CG14312 kmr salr CG15561 lbm TAF1B MED9 dsx mir-4962 EMC5 Rab4 Tob CG5004 gudu asRNA:CR45135 eIF3d1 mab-21 Bx42
lncRNA:CR44149 Pomp Dhc36C MCU msl-2 CG45060 CG8635 Tb DnaJ-H Ace CG42832 CG1354 Mtap lncRNA:CR46112 CG15071 CG9752 asRNA:CR44067 CG4678 thoc5 sick RanBPM Unc-115a Coprox Rnf11 Prx4
